Lysinuric Protein Intolerance (LPI)
Mus musculus, SMPDB, Enrichment Map gene sets

Identifier: SMP0000585
Note: members projected from human orthologs

Genes (27):
- Atp1b3 (ATPase, Na+/K+ transporting, beta 3 polypeptide)
- Slc12a1 (solute carrier family 12, member 1)
- Slc7a5 (solute carrier family 7 (cationic amino acid transporter, y+ system), member 5)
- Slc22a6 (solute carrier family 22 (organic anion transporter), member 6)
- Slc12a6 (solute carrier family 12, member 6)
- Clcnkb (chloride channel, voltage-sensitive Kb)
- Nr3c2 (nuclear receptor subfamily 3, group C, member 2)
- Scnn1g (sodium channel, nonvoltage-gated 1 gamma)
- Slc1a1 (solute carrier family 1 (neuronal/epithelial high affinity glutamate transporter, system Xag), member 1)
- Atp1b2 (ATPase, Na+/K+ transporting, beta 2 polypeptide)
- Slc38a4 (solute carrier family 38, member 4)
- Slc12a3 (solute carrier family 12, member 3)
- Slc7a7 (solute carrier family 7 (cationic amino acid transporter, y+ system), member 7)
- Slc14a2 (solute carrier family 14 (urea transporter), member 2)
- Slc3a1 (solute carrier family 3, member 1)
- Slc7a9 (solute carrier family 7 (cationic amino acid transporter, y+ system), member 9)
- Scnn1a (sodium channel, nonvoltage-gated 1 alpha)
- Atp1b1 (ATPase, Na+/K+ transporting, beta 1 polypeptide)
- Slc7a8 (solute carrier family 7 (cationic amino acid transporter, y+ system), member 8)
- Atp1a3 (ATPase, Na+/K+ transporting, alpha 3 polypeptide)
- Slc6a20a (solute carrier family 6 (neurotransmitter transporter), member 20A)
- Slc22a2 (solute carrier family 22 (organic cation transporter), member 2)
- Slc7a6 (solute carrier family 7 (cationic amino acid transporter, y+ system), member 6)
- Scnn1b (sodium channel, nonvoltage-gated 1 beta)
- Atp1a1 (ATPase, Na+/K+ transporting, alpha 1 polypeptide)
- Slc3a2 (solute carrier family 3 (activators of dibasic and neutral amino acid transport), member 2)
- Atp1a2 (ATPase, Na+/K+ transporting, alpha 2 polypeptide)
